Gene set: 16498405-TableS3
Species: Homo sapiens
Database: Harmonizome dataset GeneSigDB Published Gene Signatures
Study: PMID:16498405
Link: http://genesigdb.org/genesigdb/signaturedetail.jsp?signatureId=16498405-TableS3
Set type: PubMedID
Association: gene-PubMedID associations by PubMedID of publication reporting gene signature
Measurement: association by data aggregation

Genes (317):
ADAMTS5, EHD4, SYF2, GABRA4, ANGPTL2, ACVRL1, PLPP3, NHERF2, LOXL2, MMP17, LMO7, ART3, RALGPS1, MYOM2, SPCS2, CD300LG, MYLIP, SH2D3C, EHD3, ADCY1, SH2B3, GPIHBP1, CDC14A, SMARCA4, HLX,
PARP14, CLEC10A, HS3ST6, CEBPB, DDX49, FYN, NPHS2, SNCAIP, KDM6A, MFGE8, MRC2, ADCY4, CMTM8, PCSK6, MECOM, ATRN, ASF1A, ID1, CD34, PPP1R18, CPNE8, JAK3, LRRC49, MYO1E, ESM1,
GIMAP8, TMSB4X, ITGA8, FLI1, MMP23B, DLK1, LGALS9, WBP2, CYP4B1, AK1, TBKBP1, PODXL, C1QTNF1, LRRFIP1, NAP1L1, C1orf21, TERF2, LAMB2, NPR3, HAUS6, MMRN2, COQ10B, TBX3, SYNPO, SIPA1L2,
SERTAD1, TMEM109, SPARC, CARD10, SRGN, GPSM3, TJP1, NID2, EDNRB, FAM13B, ENG, HTRA1, GJA5, RBFOX2, S1PR1, SCARF2, HILPDA, NCF2, STK10, UACA, CX3CL1, FHL2, PTN, SLC6A6, COPS7A,
PHKB, SERPINE2, ANXA2, NES, RTP4, PRX, TM4SF1, FABP4, MEST, PLEKHM2, SNX31, EMP3, RASIP1, FHOD1, EMP2, TOP1MT, CITED2, RHPN1, TNS2, DYSF, PTPRO, MARVELD1, CAVIN3, TCF21, ARAP3,
PLEKHG1, UNC45B, SEMA3G, DAAM2, UBC, EPHA2, CHST1, MDFIC, PCDH17, EML1, FAM43A, THSD7A, ITPKB, VASN, PDCD4, LMO2, CRB2, JUNB, NRP1, HSPB1, FKBP7, GNAI2, WT1, TIMP3, TIAL1,
PPARD, CXCL12, ERICH1, GDF5, FOXC1, CHAMP1, RAMP2, MEF2C, OPTN, DRAM1, EMCN, EVA1B, MYO1D, NBL1, USP40, UNC5B, MNDA, SCHIP1, MED16, CD200, MEOX1, ANXA3, CLASP2, IRF1, PECAM1,
SEPTIN11, ID3, ZEB1, EIF3M, MYLK, SRGAP1, FAM167B, AGPAT4, SGK1, EIF3F, DDN, AKAP9, METAP1D, SOX17, GOLIM4, EMILIN1, BICD2, SNTB2, NIBAN2, PLPP1, NPHS1, KIAA0513, CD109, RTN4, GIMAP5,
IMP3, FLT1, DKK2, NARS2, PDLIM2, RASL11A, MEIS2, RHBDL3, WIF1, TMEM204, ARL6IP5, AGER, PLAT, CAVIN1, CHRNB1, LUC7L2, IFITM3, SULT1D1P, ABTB2, GLCCI1, SERPINI1, PCDH12, ICAM2, GADD45A, ROBO4,
RHOB, CNR2, MYO10, ITGB5, NR2C2, MYCT1, KCNG2, RFLNA, VIM, VGLL4, RIPOR1, MAPT, NOL7, ADGRE5, NOTCH1, F2R, ZSWIM5, PALLD, CLIC3, SFRP2, CRIM1, NAB2, PLCE1, ROBO2, TSPAN2,
QKI, IER5, MTCL1, JCAD, IGFBP5, HLA-A, INF2, CLDN5, EGFL7, ABI3, CBFA2T3, ADGRF5, NID1, LMCD1, SMCO3, RAB3B, CDKN1C, FOXC2, MRC1, LPL, CALD1, MAGI2, NELL2, DOCK4, IFI16,
MECP2, PARD3B, DUSP1, STON1, KDR, GALNT10, SCYL3, SLCO2A1, EFNB1, ZNF608, ADAMTS4, TRIB2, HEXIM1, ARPC2, TMEM150C, NOS3, GIMAP4, MAPK12, PLEKHO1, LDB2, RGS2, ARID5B, ACTN4, SIVA1, MXRA8,
YPEL3, CLIC5, ZDHHC14, ETS1, ARVCF, SMARCA2, TDRD5, GADD45G, SHISA3, CALCRL, NOSTRIN, PALS1, NUPR1, EXOC3L2, RRAS, FXYD5, SEMA5A
